skeletal muscle hypertrophy
Canis lupus familiaris, Gene Ontology annotations

The enlargement or overgrowth of all or part of an organ due to an increase in size (not length) of individual muscle fibers without cell division. In the case of skeletal muscle cells this happens due to the additional synthesis of sarcomeric proteins and assembly of myofibrils.

Identifier: GO:0014734
Parent terms: is a striated muscle hypertrophy; is a skeletal muscle adaptation
Aspect: biological process
Evidence codes: IEA electronic annotation; ISS sequence or structural similarity

Genes annotated directly (1):
- MYOC (myocilin): involved in, ISS; IEA
